Gene list: response to gonadotropin-releasing hormone
Species: Homo sapiens
Database: Harmonizome dataset GO Biological Process Annotations 2023
Description: Any process that results in a change in state or activity of a cell or an organism (in terms of movement, secretion, enzyme production, gene expression, etc.) as a result of a gonadotropin-releasing hormone stimulus. Gonadotropin-releasing hormone (GnRH) is a peptide hormone responsible for the release of follicle-stimulating hormone (FSH) and luteinizing hormone (LH) from the anterior pituitary. GnRH is synthesized and released by the hypothalamus. (Gene Ontology, GO_0097210)
Link: http://amigo.geneontology.org/amigo/term/GO_0097210
Set type: biological process
Association: gene-biological process associations from curated gene annotations
Measurement: association by literature curation

Genes (3):
CRHBP, MGARP, TCF12
